GO term: phosphoglycerate kinase activity
Species: Arabidopsis thaliana
Database: Gene Ontology annotations
Description: Catalysis of the reaction: 3-phospho-D-glycerate + ATP = 3-phospho-D-glyceroyl phosphate + ADP + H+.
Identifier: GO:0004618
Parent terms: is a kinase activity; is a phosphotransferase activity, carboxyl group as acceptor
Aspect: molecular function
Evidence codes: IBA biological aspect of ancestor; IDA direct assay; IEA electronic annotation; ISS sequence or structural similarity

Genes annotated directly (3):
- AT1G56190 (Phosphoglycerate kinase family protein): enables, IEA; ISS; IBA
- PGK (phosphoglycerate kinase): enables, IEA; ISS; IBA; ISS PMID:10520454
- PGK1 (phosphoglycerate kinase 1): enables, IDA PMID:30834637; IEA; ISS; IBA
